microRNA set: galactosylceramide sulfotransferase activity (GO:0001733)
Species: Homo sapiens
Database: miEAA, GO Annotations indirect mature

microRNAs (1):
- hsa-miR-26b-5p
